Organism: Mus musculus
Source: singleCellBase
Tissue: NA

Markers, PMID 32641586 (1):
Dntt

Markers, PMID 33301708 (6):
Cd3e, Cd3g, Cd4, Cd8a, Ikzf2, Thy1

Cell type: Lymphocyte cells, NA
Subtypes: Lymphoid progenitors; T lymphocytes
Papers: Selective LXR agonist DMHCA corrects retinal and bone marrow dysfunction in type 2 diabetes | Obesity Shapes Metabolism in the Tumor Microenvironment to Suppress Anti-Tumor Immunity
